Mannosidase Activity (GO:0015923)
Homo sapiens, Enrichr library GO Molecular Function 2026

Set type: genes annotated to a Gene Ontology molecular function
Resource: http://www.geneontology.org/

Genes (9):
MAN1A1, MAN2A1, MAN2A2, MAN2B1, MAN2B2, MAN2C1, MANBA, MANEA, MANEAL
